# BH4-deficient hyperphenylalaninemia D

Organism: Xenopus laevis
Source: Alliance of Genome Resources disease annotations
Evidence codes: IEA electronic annotation

A tetrahydrobiopterin (BH4)-deficient hyperphenylalaninemia that is characterized by mild transient hyperphenylalaninemia often detected by newborn screening and that has material basis in homozygous or compound heterozygous mutation in the PCBD gene, which encodes an enzyme involved in the salvage pathway for BH4, on chromosome 10q22.

Associated genes (2):
- pcbd1.S (pterin-4 alpha-carbinolamine dehydratase 1 S homeolog): implicated via orthology, IEA based on PCBD1 (Hsa)
- pcbd1.L (pterin-4 alpha-carbinolamine dehydratase 1 L homeolog): implicated via orthology, IEA based on PCBD1 (Hsa)

Identifier: DOID:0081131
Synonyms: CADH deficiency; HPABH4D; HYPERPHENYLALANINEMIA, TETRAHYDROBIOPTERIN-DEFICIENT, DUE TO PTERIN-4-ALPHA-CARBINOLAMINE DEHYDRATASE DEFICIENCY; Hyperphenylalaninemia with Primapterinuria; PCBD DEFICIENCY; pterin-4 alpha-carbinolamine dehydratase 1 deficiency
Parent terms: is a autosomal recessive disease; is a tetrahydrobiopterin (BH4)-deficient hyperphenylalaninemia; is a phenylketonuria
